Organism: Xenopus laevis
Source: Alliance of Genome Resources disease annotations
Evidence codes: IEA electronic annotation

Associated genes (1):
- abca4.L (ATP binding cassette subfamily A member 4 L homeolog): implicated via orthology, IEA based on ABCA4 (Hsa)

Disease: Stargardt disease 1
A stargardt disease that is characterized by juvenile-onset macular dystrophy with rapid central visual impairment, progressive bilateral atrophy of the foveal retinal pigment epithelium, and the frequent appearance of yellowish flecks, defined as lipofuscin deposits, around the macula and/or in the central and near-peripheral areas of the retina and has material basis in homozygous or compound heterozygous mutation in the ABCA4 gene on chromosome 1p22.
Identifier: DOID:0061241
Synonyms: Macular dystrophy with flecks type 1; SEVERE EARLY-CHILDHOOD-ONSET RETINAL DYSTROPHY; Stargardt disease, recessive; STGD1
Parent terms: is a autosomal recessive disease; is a Stargardt disease; is a Retinal Dystrophy, Early Onset Severe
